Organism: Escherichia coli K-12
Source: Gene Ontology annotations
Aspect: biological process
Evidence codes: IBA biological aspect of ancestor; IDA direct assay; IEA electronic annotation

Genes annotated directly (2):
- dut: acts upstream of or within, IDA PMID:8798636 | involved in, IDA PMID:11257499; IEA; IBA
- mazG (nucleoside triphosphate pyrophosphohydrolase): involved in, IBA

GO term: dUTP catabolic process
The chemical reactions and pathways resulting in the breakdown of dUTP, deoxyuridine (5'-)triphosphate.
Identifier: GO:0046081
Synonyms: dUTP breakdown; dUTP catabolism; dUTP degradation
Parent terms: is a deoxyribonucleoside triphosphate catabolic process; is a pyrimidine deoxyribonucleoside triphosphate catabolic process; is a pyrimidine deoxyribonucleotide catabolic process; is a dUTP metabolic process
